Phenotype: Muller cell
Species: Danio rerio
Database: ZFIN single-gene phenotypes, by affected structure or process
Description: Glial cell of the retina that forms a support structure stretching radially across the thickness of the retina. Muller cell bodies are found in  the inner nuclear layer and send projection to the outer limiting membrane and inner limiting membrane.
Identifier: ZFA:0009280
Synonyms: Mueller cell; Muller cells
Parent terms: is a astrocyte; part of retinal inner nuclear layer
Aspect: zebrafish anatomy

Genes whose perturbation gives this phenotype (81):
- vps11 (VPS11 core subunit of CORVET and HOPS complexes): (hypertrophic) vps11<wsu1/wsu1> (AB) ZDB-PUB-110221-23
- mmp28 (matrix metallopeptidase 28): (physical object quality) mi2001Tg + CRISPR1-mmp28 + CRISPR2-mmp28 ZDB-PUB-190330-8; (glial limiting end-foot absent) mi2001Tg + CRISPR1-mmp28 + CRISPR2-mmp28 ZDB-PUB-190330-8
- nphp1 (nephronophthisis 1): (glial cell projection overlap with Muller cell glial cell projection) mi2001Tg + CRISPR3-nphp1 + CRISPR4-nphp1 ZDB-PUB-190330-8; (physical object quality) mi2001Tg + CRISPR3-nphp1 + CRISPR4-nphp1 ZDB-PUB-190330-8; (cell body spatial pattern) mi2001Tg + CRISPR3-nphp1 + CRISPR4-nphp1 ZDB-PUB-190330-8
- pax2a (paired box 2a): (physical object quality) mi2001Tg + CRISPR5-pax2a + CRISPR6-pax2a ZDB-PUB-190330-8; (cell body spatial pattern) mi2001Tg + CRISPR5-pax2a + CRISPR6-pax2a ZDB-PUB-190330-8; (cell body position) mi2001Tg + CRISPR5-pax2a + CRISPR6-pax2a ZDB-PUB-190330-8; 5 more
- itgb1a (integrin subunit beta 1a): (physical object quality) mi2001Tg + CRISPR1-itgb1a + CRISPR2-itgb1a ZDB-PUB-190330-8; (cell body spatial pattern) mi2001Tg + CRISPR1-itgb1a + CRISPR2-itgb1a ZDB-PUB-190330-8; (cell body position) mi2001Tg + CRISPR1-itgb1a + CRISPR2-itgb1a ZDB-PUB-190330-8; 3 more
- dla (deltaA): (decreased amount) dla<ion29h/ion29h> ZDB-PUB-220902-3; (glial cell development decreased rate) dla<ion29h/ion29h> ZDB-PUB-220902-3
- cacnb2a (calcium voltage-gated channel auxiliary subunit beta 2a): (cell body spatial pattern) mi2001Tg + CRISPR10-cacnb2a + CRISPR1-cacnb2a ZDB-PUB-190330-8; (cell body position) mi2001Tg + CRISPR10-cacnb2a + CRISPR1-cacnb2a ZDB-PUB-190330-8; (glial cell projection overlap with Muller cell glial cell projection) mi2001Tg + CRISPR10-cacnb2a + CRISPR1-cacnb2a ZDB-PUB-190330-8; 1 more
- dld (deltaD): (decreased amount) dld<ion30h/ion30h> ZDB-PUB-220902-3; (glial cell development decreased rate) dld<ion30h/ion30h> ZDB-PUB-220902-3
- aipl2: (cell projection increased amount) aipl2<s341/s341>; oki061Tg ZDB-PUB-200131-6; (decreased amount) aipl2<s341/s341>; nt11Tg ZDB-PUB-200131-6; (increased amount) aipl2<s341/s341>; oki061Tg ZDB-PUB-200131-6; 3 more
- tgif1 (TGFB-induced factor homeobox 1): (apical region molecular quality) tgif1<fh258/fh258>; mi2002Tg ZDB-PUB-130830-2
- apobec2a (apolipoprotein B mRNA editing enzyme catalytic subunit 2a): (cellular potency) mi4Tg + MO1-apobec2a ZDB-PUB-120125-32
- ranbp9 (RAN binding protein 9): (absent) WT + MO1-ranbp9 ZDB-PUB-170401-11
- id2a (inhibitor of DNA binding 2a): (decreased amount) WT + MO1-id2a ZDB-PUB-101018-26
- lamb2 (laminin subunit beta 2): (glial cell projection morphology) mi2001Tg + CRISPR1-lamb2 + CRISPR2-lamb2 ZDB-PUB-190330-8; (glial cell projection spatial pattern) mi2001Tg + CRISPR1-lamb2 + CRISPR2-lamb2 ZDB-PUB-190330-8; (physical object quality) mi2001Tg + CRISPR1-lamb2 + CRISPR2-lamb2 ZDB-PUB-190330-8; 3 more
- hes4 (hes family bHLH transcription factor 4): (decreased amount) her9<uky2/uky2>; mi2001Tg ZDB-PUB-200711-8; (disorganized) her9<uky2/uky2>; mi2001Tg ZDB-PUB-200711-8; (glial cell projection decreased amount) her9<uky2/uky2>; mi2001Tg ZDB-PUB-200711-8; 1 more
- vsx2 (visual system homeobox 2): (decreased amount) nns3Tg; nns5Tg + MO3-vsx2 + MO4-vsx2 ZDB-PUB-090407-16; (decreased amount) nns3Tg; nns5Tg + MO2-vsx2 ZDB-PUB-090407-16
- rlbp1a (retinaldehyde binding protein 1a): (decreased amount) rlbp1a<zh8/zh8> ZDB-PUB-211022-43
- notch3 (notch receptor 3): (decreased amount) notch3<ion36h/ion36h>; s940Tg/s940Tg ZDB-PUB-220902-3; (Notch signaling pathway decreased occurrence) notch3<ion36h/ion36h>; s940Tg/s940Tg ZDB-PUB-220902-3
- myo6b (myosin VIb): (physical object quality) mi2001Tg + CRISPR1-myo6b + CRISPR2-myo6b ZDB-PUB-190330-8; (glial cell projection increased thickness) mi2001Tg + CRISPR1-myo6b + CRISPR2-myo6b ZDB-PUB-190330-8
- egr1 (early growth response 1): (physical object quality) mi2001Tg + CRISPR1-egr1 + CRISPR2-egr1 ZDB-PUB-190330-8; (poorly differentiated) AB + MO6-egr1 ZDB-PUB-130222-28; (glial cell projection position) mi2001Tg + CRISPR1-egr1 + CRISPR2-egr1 ZDB-PUB-190330-8
- wt1b (WT1 transcription factor b): (cell body displaced) mi2001Tg + CRISPR3-wt1b + CRISPR4-wt1b ZDB-PUB-190330-8; (cell body position) mi2001Tg + CRISPR3-wt1b + CRISPR4-wt1b ZDB-PUB-190330-8; (cell body spatial pattern) mi2001Tg + CRISPR3-wt1b + CRISPR4-wt1b ZDB-PUB-190330-8; 2 more
- stat3 (signal transducer and activator of transcription 3 (acute-phase response factor)): (proliferative) WT + MO3-stat3 ZDB-PUB-090526-16; (proliferative) WT + MO1-stat3 ZDB-PUB-090526-16
- lamb4 (laminin subunit beta 4): (cell body displaced) mi2001Tg + CRISPR1-lamb4 + CRISPR2-lamb4 ZDB-PUB-190330-8; (cell body spatial pattern) mi2001Tg + CRISPR1-lamb4 + CRISPR2-lamb4 ZDB-PUB-190330-8; (physical object quality) mi2001Tg + CRISPR1-lamb4 + CRISPR2-lamb4 ZDB-PUB-190330-8; 1 more
- rbpja (recombination signal binding protein for immunoglobulin kappa J region a): (absent) cu2Tg; mi6Tg + MO1-rbpja ZDB-PUB-150930-5
- gjb1b (gap junction protein beta 1b): (cell body spatial pattern) mi2001Tg + CRISPR1-gjb1b + CRISPR2-gjb1b ZDB-PUB-190330-8; (cell body position) mi2001Tg + CRISPR1-gjb1b + CRISPR2-gjb1b ZDB-PUB-190330-8; (glial cell projection overlap with Muller cell glial cell projection) mi2001Tg + CRISPR1-gjb1b + CRISPR2-gjb1b ZDB-PUB-190330-8; 1 more
- map1ab (microtubule-associated protein 1Ab): (glial cell projection increased thickness) mi2001Tg + CRISPR1-map1ab + CRISPR2-map1ab ZDB-PUB-190330-8; (physical object quality) mi2001Tg + CRISPR1-map1ab + CRISPR2-map1ab ZDB-PUB-190330-8
- cadm2b (cell adhesion molecule 2b): (physical object quality) mi2001Tg + CRISPR1-cadm2b + CRISPR2-cadm2b ZDB-PUB-190330-8; (cell body mislocalised) mi2001Tg + CRISPR1-cadm2b + CRISPR2-cadm2b ZDB-PUB-190330-8; (cell body position) mi2001Tg + CRISPR1-cadm2b + CRISPR2-cadm2b ZDB-PUB-190330-8; 2 more
- nphs1 (NPHS1 adhesion molecule, nephrin): (physical object quality) mi2001Tg + CRISPR1-nphs1 + CRISPR2-nphs1 ZDB-PUB-190330-8; (glial cell projection overlap with Muller cell glial cell projection) mi2001Tg + CRISPR1-nphs1 + CRISPR2-nphs1 ZDB-PUB-190330-8; (cell body spatial pattern) mi2001Tg + CRISPR1-nphs1 + CRISPR2-nphs1 ZDB-PUB-190330-8; 1 more
- dcaf8 (DDB1 and CUL4 associated factor 8): (physical object quality) mi2001Tg + CRISPR1-dcaf8 + CRISPR2-dcaf8 ZDB-PUB-190330-8
- sec13 (SEC13 homolog, nuclear pore and COPII coat complex component): (decreased amount) WT + MO2-sec13 ZDB-PUB-130408-14; (disoriented) WT + MO2-sec13 ZDB-PUB-130408-14
- sox10 (SRY-box transcription factor 10): (cell body position) mi2001Tg + CRISPR3-sox10 + CRISPR4-sox10 ZDB-PUB-190330-8; (cell body spatial pattern) mi2001Tg + CRISPR3-sox10 + CRISPR4-sox10 ZDB-PUB-190330-8; (physical object quality) mi2001Tg + CRISPR3-sox10 + CRISPR4-sox10 ZDB-PUB-190330-8; 1 more
- notch1b (notch receptor 1b): (decreased amount) notch1b<ion35h/ion35h>; s940Tg/s940Tg ZDB-PUB-220902-3; (Notch signaling pathway decreased occurrence) notch1b<ion35h/ion35h>; s940Tg/s940Tg ZDB-PUB-220902-3
- rlbp1b (retinaldehyde binding protein 1b): (decreased amount) rlbp1b<zh9/zh9> ZDB-PUB-211022-43
- sacs (sacsin molecular chaperone): (glial cell activation increased occurrence) sacs<irc1/irc1> ZDB-PUB-250109-210; (morphology) sacs<irc1/irc1> ZDB-PUB-250109-210; (spatial pattern) sacs<irc1/irc1> ZDB-PUB-250109-210
- apcdd1l (APC down-regulated 1 like): (glial cell projection increased thickness) mi2001Tg + CRISPR1-apcdd1l + CRISPR2-apcdd1l ZDB-PUB-190330-8; (glial cell projection overlap with Muller cell glial cell projection) mi2001Tg + CRISPR1-apcdd1l + CRISPR2-apcdd1l ZDB-PUB-190330-8; (physical object quality) mi2001Tg + CRISPR1-apcdd1l + CRISPR2-apcdd1l ZDB-PUB-190330-8
- xirp1 (xin actin binding repeat containing 1): (cell body spatial pattern) mi2001Tg + CRISPR3-xirp1 + CRISPR4-xirp1 ZDB-PUB-190330-8; (cell body position) mi2001Tg + CRISPR3-xirp1 + CRISPR4-xirp1 ZDB-PUB-190330-8; (glial cell projection overlap with Muller cell glial cell projection) mi2001Tg + CRISPR3-xirp1 + CRISPR4-xirp1 ZDB-PUB-190330-8; 2 more
- cep290 (centrosomal protein 290): (increased amount) cep290<fh297/fh297> ZDB-PUB-220608-11
- hepacama (hepatic and glial cell adhesion molecule a): (glial limiting end-foot absent) hepacama<bcn1/bcn1> ZDB-PUB-191123-3
- nfat5b (nuclear factor of activated T cells 5b): (physical object quality) mi2001Tg + CRISPR1-nfat5b + CRISPR2-nfat5b ZDB-PUB-190330-8; (glial cell projection overlap with Muller cell glial cell projection) mi2001Tg + CRISPR1-nfat5b + CRISPR2-nfat5b ZDB-PUB-190330-8; (cell body spatial pattern) mi2001Tg + CRISPR1-nfat5b + CRISPR2-nfat5b ZDB-PUB-190330-8; 1 more
- nav1b (neuron navigator 1b): (cell body spatial pattern) mi2001Tg + CRISPR1-nav1b + CRISPR2-nav1b ZDB-PUB-190330-8; (cell body position) mi2001Tg + CRISPR1-nav1b + CRISPR2-nav1b ZDB-PUB-190330-8; (cell body mislocalised) mi2001Tg + CRISPR1-nav1b + CRISPR2-nav1b ZDB-PUB-190330-8; 4 more
- ptf1a (pancreas associated transcription factor 1a): (absent) ptf1a<sa126/sa126>; nns5Tg + MO1-ptf1a + MO4-ptf1a + MO4-tp53 ZDB-PUB-161116-6
- cdhr1a (cadherin related family member 1a): (cell body spatial pattern) mi2001Tg + CRISPR1-cdhr1a + CRISPR2-cdhr1a ZDB-PUB-190330-8; (physical object quality) mi2001Tg + CRISPR1-cdhr1a + CRISPR2-cdhr1a ZDB-PUB-190330-8; (glial cell projection mislocalised) mi2001Tg + CRISPR1-cdhr1a + CRISPR2-cdhr1a ZDB-PUB-190330-8; 3 more
- jag2b (jagged canonical Notch ligand 2b): (glial cell development decreased rate) jag2b<ion28h/ion28h> ZDB-PUB-220902-3; (decreased amount) jag2b<ion28h/ion28h> ZDB-PUB-220902-3; (decreased amount) jag2b<ion28h/ion28h>; ion21hTg/ion21hTg ZDB-PUB-220902-3
- icn2 (ictacalcin 2): (glial cell projection overlap with Muller cell glial cell projection) mi2001Tg + CRISPR1-icn2 + CRISPR2-icn2 ZDB-PUB-190330-8; (physical object quality) mi2001Tg + CRISPR1-icn2 + CRISPR2-icn2 ZDB-PUB-190330-8; (cell body position) mi2001Tg + CRISPR1-icn2 + CRISPR2-icn2 ZDB-PUB-190330-8; 1 more
- sypb (synaptophysin b): (cell body position) mi2001Tg + CRISPR1-sypb + CRISPR2-sypb ZDB-PUB-190330-8; (cell body spatial pattern) mi2001Tg + CRISPR1-sypb + CRISPR2-sypb ZDB-PUB-190330-8; (physical object quality) mi2001Tg + CRISPR1-sypb + CRISPR2-sypb ZDB-PUB-190330-8; 1 more
- dctn2 (dynactin subunit 2): (apical-basal polarity) dctn2<jj50/jj50>; mi2001Tg ZDB-PUB-090814-9; (decreased amount) dctn2<jj50/jj50>; mi2001Tg ZDB-PUB-090814-9; (perikaryon mislocalised) dctn2<jj50/jj50>; mi2001Tg ZDB-PUB-090814-9
- dre-mir-216a (microRNA 216a-1): (increased amount) mi2001Tg + MO1-dre-mir-216a + MO2-dre-mir-216a ZDB-PUB-150204-8
- cadm1b (cell adhesion molecule 1b): (physical object quality) mi2001Tg + CRISPR1-cadm1b + CRISPR2-cadm1b ZDB-PUB-190330-8; (cell body spatial pattern) mi2001Tg + CRISPR1-cadm1b + CRISPR2-cadm1b ZDB-PUB-190330-8; (glial cell projection overlap with Muller cell glial cell projection) mi2001Tg + CRISPR1-cadm1b + CRISPR2-cadm1b ZDB-PUB-190330-8; 1 more
- apobec2b (apolipoprotein B mRNA editing enzyme catalytic subunit 2b): (cellular potency) mi4Tg + MO1-apobec2b ZDB-PUB-120125-32
- syne2a (spectrin repeat containing, nuclear envelope 2a): (decreased amount) TL + MO1-syne2a ZDB-PUB-080924-4
- f8 (coagulation factor VIII, procoagulant component): (cell body position) mi2001Tg + CRISPR1-f8 + CRISPR2-f8 ZDB-PUB-190330-8; (glial cell projection mislocalised) mi2001Tg + CRISPR1-f8 + CRISPR2-f8 ZDB-PUB-190330-8; (cell body mislocalised) mi2001Tg + CRISPR1-f8 + CRISPR2-f8 ZDB-PUB-190330-8; 2 more
- pdx1 (pancreatic and duodenal homeobox 1): (spatial pattern) pdx1<sa280/sa280>; mi2001Tg ZDB-PUB-211202-10; (morphology) pdx1<sa280/sa280>; mi2001Tg ZDB-PUB-211202-10; (increased distribution) pdx1<sa280/sa280>; y1Tg/+ ZDB-PUB-200229-10; 4 more
- itga5 (integrin subunit alpha 5): (physical object quality) mi2001Tg + CRISPR1-itga5 + CRISPR2-itga5 ZDB-PUB-190330-8; (glial limiting end-foot decreased amount) mi2001Tg + CRISPR1-itga5 + CRISPR2-itga5 ZDB-PUB-190330-8; (glial cell projection increased thickness) mi2001Tg + CRISPR1-itga5 + CRISPR2-itga5 ZDB-PUB-190330-8; 1 more
- vps16 (VPS16 core subunit of CORVET and HOPS complexes): (reactive gliosis increased process quality) vps16<wsu4/wsu4> (AB) ZDB-PUB-240713-22
- irx1a (iroquois homeobox 1a): (absent) WT + MO2-irx1a ZDB-PUB-060210-6; (absent) WT + MO3-irx1a ZDB-PUB-060210-6
- seraf (Schwann cell-specific EGF-like repeat autocrine factor): (physical object quality) mi2001Tg + CRISPR1-seraf + CRISPR2-seraf ZDB-PUB-190330-8; (cell body position) mi2001Tg + CRISPR1-seraf + CRISPR2-seraf ZDB-PUB-190330-8; (cell body displaced) mi2001Tg + CRISPR1-seraf + CRISPR2-seraf ZDB-PUB-190330-8
- epb41l5 (erythrocyte membrane protein band 4.1 like 5): (decreased amount) epb41l5<b781/b781>; fl1Tg ZDB-PUB-080209-7; (mislocalised) epb41l5<b781/b781>; fl1Tg ZDB-PUB-080209-7
- timp2b (TIMP metallopeptidase inhibitor 2b): (physical object quality) mi2001Tg + CRISPR2-timp2b + CRISPR3-timp2b ZDB-PUB-190330-8; (cell body position) mi2001Tg + CRISPR2-timp2b + CRISPR3-timp2b ZDB-PUB-190330-8; (cell body displaced) mi2001Tg + CRISPR2-timp2b + CRISPR3-timp2b ZDB-PUB-190330-8
- itga6b (integrin subunit alpha 6b): (physical object quality) mi2001Tg + CRISPR1-itga6b + CRISPR2-itga6b ZDB-PUB-190330-8
- slitrk2 (SLIT and NTRK-like family, member 2): (physical object quality) mi2001Tg + CRISPR1-slitrk2 + CRISPR2-slitrk2 ZDB-PUB-190330-8
- fat1b (FAT atypical cadherin 1b): (physical object quality) mi2001Tg + CRISPR1-fat1b + CRISPR2-fat1b ZDB-PUB-190330-8; (glial cell projection morphology) mi2001Tg + CRISPR1-fat1b + CRISPR2-fat1b ZDB-PUB-190330-8; (glial cell projection increased thickness) mi2001Tg + CRISPR1-fat1b + CRISPR2-fat1b ZDB-PUB-190330-8
- ascl1a (achaete-scute family bHLH transcription factor 1a): (cell population proliferation decreased occurrence) mi4Tg + MO2-ascl1a ZDB-PUB-121004-18; (cell population proliferation decreased occurrence) mi4Tg + MO1-ascl1a ZDB-PUB-121004-18
- kirrel1a (kirre like nephrin family adhesion molecule 1a): (physical object quality) mi2001Tg + CRISPR1-kirrel1a + CRISPR2-kirrel1a ZDB-PUB-190330-8; (cell body displaced) mi2001Tg + CRISPR1-kirrel1a + CRISPR2-kirrel1a ZDB-PUB-190330-8; (cell body spatial pattern) mi2001Tg + CRISPR1-kirrel1a + CRISPR2-kirrel1a ZDB-PUB-190330-8; 2 more
- mmp14a (matrix metallopeptidase 14a (membrane-inserted)): (decreased amount) WT + MO4-mmp14a + MO5-tp53 ZDB-PUB-130125-14
- kcnj13 (potassium inwardly rectifying channel subfamily J member 13): (cell projection increased distribution) kcnj13<td15/td15> ZDB-PUB-190309-2
- pde6c (phosphodiesterase 6C, cGMP-specific, cone, alpha prime): (morphology) pde6c<w59/w59> ZDB-PUB-080228-3
- gdf6a (growth differentiation factor 6a): (disorganized) gdf6a<s327/s327> ZDB-PUB-130124-9
- gnl2 (G protein nucleolar 2): (mislocalised) gnl2<bw41c/bw41c> ZDB-PUB-110524-17; (decreased amount) gnl2<bw41c/bw41c> ZDB-PUB-110524-17
- prmt6 (protein arginine methyltransferase 6): (cell body displaced) mi2001Tg + CRISPR1-prmt6 + CRISPR2-prmt6 ZDB-PUB-190330-8; (glial cell projection increased thickness) mi2001Tg + CRISPR1-prmt6 + CRISPR2-prmt6 ZDB-PUB-190330-8; (physical object quality) mi2001Tg + CRISPR1-prmt6 + CRISPR2-prmt6 ZDB-PUB-190330-8; 1 more
- park7 (parkinson protein 7): (absent) park7<ub2000/ub2000> ZDB-PUB-211230-3
- snx5 (sorting nexin 5): (decreased amount) mi2001Tg + MO1-snx5 + MO2-snx5 ZDB-PUB-150204-8
- ptch1 (patched 1): (axon terminus physical object quality) ptch1<tj222/tj222> (AB) ZDB-PUB-091023-59
- banp (BTG3 associated nuclear protein): (decreased amount) banp<rw337/rw337> ZDB-PUB-220810-2
- cadm1a (cell adhesion molecule 1a): (physical object quality) mi2001Tg + CRISPR2-cadm1a + CRISPR3-cadm1a ZDB-PUB-190330-8; (glial cell projection overlap with Muller cell glial cell projection) mi2001Tg + CRISPR2-cadm1a + CRISPR3-cadm1a ZDB-PUB-190330-8; (cell body position) mi2001Tg + CRISPR2-cadm1a + CRISPR3-cadm1a ZDB-PUB-190330-8; 1 more
- dctn1a (dynactin subunit 1a): (cell projection disorganized) dctn1a<m632/m632> ZDB-PUB-010912-22; (cell projection decreased amount) dctn1a<m632/m632> ZDB-PUB-010912-22; (decreased amount) dctn1a<m632/m632> ZDB-PUB-010912-22
- sptbn5 (spectrin, beta, non-erythrocytic 5): (cell body position) mi2001Tg + CRISPR1-sptbn5 + CRISPR2-sptbn5 ZDB-PUB-190330-8; (glial cell projection overlap with Muller cell glial cell projection) mi2001Tg + CRISPR1-sptbn5 + CRISPR2-sptbn5 ZDB-PUB-190330-8; (physical object quality) mi2001Tg + CRISPR1-sptbn5 + CRISPR2-sptbn5 ZDB-PUB-190330-8; 1 more
- mmp2 (matrix metallopeptidase 2): (cell body spatial pattern) mi2001Tg + CRISPR5-mmp2 + CRISPR6-mmp2 ZDB-PUB-190330-8; (cell body position) mi2001Tg + CRISPR5-mmp2 + CRISPR6-mmp2 ZDB-PUB-190330-8; (physical object quality) mi2001Tg + CRISPR5-mmp2 + CRISPR6-mmp2 ZDB-PUB-190330-8; 3 more
- snx19a (sorting nexin 19a): (glial cell projection overlap with Muller cell glial cell projection) mi2001Tg + CRISPR1-snx19a + CRISPR2-snx19a ZDB-PUB-190330-8; (cell body spatial pattern) mi2001Tg + CRISPR1-snx19a + CRISPR2-snx19a ZDB-PUB-190330-8; (physical object quality) mi2001Tg + CRISPR1-snx19a + CRISPR2-snx19a ZDB-PUB-190330-8; 1 more
- cux2b (cut like homeobox 2b): (physical object quality) mi2001Tg + CRISPR1-cux2b + CRISPR2-cux2b ZDB-PUB-190330-8
- pals2b (protein associated with LIN7 2, MAGUK p55 family member b): (cell body position) mi2001Tg + CRISPR2-pals2b + CRISPR3-pals2b ZDB-PUB-190330-8; (cell body spatial pattern) mi2001Tg + CRISPR2-pals2b + CRISPR3-pals2b ZDB-PUB-190330-8; (physical object quality) mi2001Tg + CRISPR2-pals2b + CRISPR3-pals2b ZDB-PUB-190330-8; 1 more
- cadm4 (cell adhesion molecule 4): (glial cell projection overlap with Muller cell glial cell projection) mi2001Tg + CRISPR1-cadm4 + CRISPR2-cadm4 ZDB-PUB-190330-8; (cell body spatial pattern) mi2001Tg + CRISPR1-cadm4 + CRISPR2-cadm4 ZDB-PUB-190330-8; (physical object quality) mi2001Tg + CRISPR1-cadm4 + CRISPR2-cadm4 ZDB-PUB-190330-8; 1 more
